GO term: excitatory extracellular ligand-gated monoatomic ion channel activity
Species: Drosophila melanogaster
Database: Gene Ontology annotations
Description: Enables the transmembrane transfer of an ion by a channel that opens when a specific extracellular ligand has been bound by the channel complex or one of its constituent parts, where channel opening contributes to an increase in membrane potential.
Identifier: GO:0005231
Parent terms: is a extracellular ligand-gated monoatomic ion channel activity
Child terms with annotated genes: extracellularly glutamate-gated ion channel activity (1); extracellularly glycine-gated ion channel activity (1); acetylcholine-gated monoatomic cation-selective channel activity (11)
Aspect: molecular function
Evidence codes: IBA biological aspect of ancestor; IDA direct assay

Genes annotated directly (1):
- pHCl-2 (pH-sensitive chloride channel 2): enables, IDA PMID:32269334; IBA

Genes annotated directly: enables, IBA (7):
alka, CG6927, GluClalpha, HisCl1, ort, pHCl-1, SecCl

Further genes annotated to more specific terms (12):
Grd, nAChRalpha1, nAChRalpha2, nAChRalpha3, nAChRalpha4, nAChRalpha5, nAChRalpha6, nAChRalpha7, nAChRbeta1, nAChRbeta2, nAChRbeta3, NtR
